# hindgut morphogenesis

Organism: Xenopus laevis
Source: Gene Ontology annotations
Aspect: biological process
Evidence codes: IMP mutant phenotype

The process in which the anatomical structures of the hindgut are generated and organized.

Genes annotated directly (2):
- sox17a.L (SRY-box 17 alpha L homeolog): acts upstream of or within, IMP PMID:12591603
- sox17a.S (SRY-box alpha 17 S homeolog): acts upstream of or within, IMP PMID:12591603

Further genes annotated to more specific terms (3):
- dkk1.L (dickkopf WNT signaling pathway inhibitor 1 L homeolog)
- dvl2.L (dishevelled segment polarity protein 2 L homeolog)
- sfrp5.L (secreted frizzled-related protein 5 L homeolog)

Identifier: GO:0007442
Parent terms: is a anatomical structure morphogenesis; part of digestive tract morphogenesis; part of hindgut development
Child terms with annotated genes: embryonic hindgut morphogenesis (3)
